Gene-disease associations from all sources, text mining included, DisGeNET
Organism: Homo sapiens

Wound sepsis: FLT3, FLT3LG
Wound, non-healed: CAV1, NR3C1, CCN1, SOCS3
Wrinkled face: PPP2R1B, NAA10, RIMS2, MED12, CELF4
Wrinkly skin syndrome: ATP6V0A2, KMT2A, DCAF17
Wrist swelling: OCRL, MAFB
Wrist-Drop: ACTA1, LDB3
X INACTIVATION, FAMILIAL SKEWED, 1 (disorder): XIST
X-Linked Chondrodysplasia Punctata 1: ARSL, PABX
X-Linked Inherited Disorder: AVP, AVPR2, OTC
X-Linked, Spastic Paraplegia, Hereditary: CYP7B1, TECPR2, PQBP1, PNPLA6, PLP1
X-linked Charcot-Marie-Tooth disease type 1: GJB1
X-linked Charcot-Marie-Tooth disease type 5: PRPS1
X-linked Charcot-Marie-Tooth disease type 6: PDK3
X-linked Dyggve-Melchior-Clausen syndrome: DYM
X-linked cerebral, cerebellar, coloboma syndrome: WDR45
X-linked cleft palate and ankyloglossia: TBX22, KLHL4
X-linked hereditary sensory and autonomic neuropathy with deafness: AIFM1
X-linked hypogammaglobulinemia: PHEX, BTK, CD40LG, UCHL1
X-linked intellectual disability Van Esch type: POLA1
X-linked intellectual disability with cerebellar hypoplasia syndrome: OPHN1
X-linked muscular dystrophy with abnormal dystrophin: DMD
X-linked non progressive cerebellar ataxia: ATP2B3
X-linked reduction of thyroxine-binding globulin: SERPINA7
X-linked sideroblastic anemia with spinocerebellar ataxia: ABCG2
XERODERMA PIGMENTOSUM, TYPE F/COCKAYNE SYNDROME: ERCC4
XFE Progeroid Syndrome: ERCC4, ERCC1, HFM1
XYLT1-CDG - xylosyltransferase 1 congenital disorder of glycosylation: XYLT1
XYY Karyotype: SRY
Xanthine nephrolithiasis: MOCS1, MOCS2, XDH
Xanthinuria: XDH, MOCS1, MOCS2
Xanthinuria, Type I: XDH, AOX1, TGM2, MKKS, MOCOS
Xanthinuria, Type II: MOCOS, XDH, MKKS
Xeroderma Pigmentosum B-Cockayne Syndrome: ERCC3
Xeroderma Pigmentosum, Type G-Cockayne Syndrome: ERCC5, BIVM-ERCC5
Xeroderma pigmentosum, variant form: POLH
Xeroderma pigmentosum, variant type: POLH, GTPBP2, NR1H2, POLQ
Xerophthalmia: BMP6, C3, CA6
Xerosis: FLG, EGFR, SI, MGAM
Xerotic keratitis: RBP4
Xiphophorus Melanoma: MITF, TYR
